# thymoma (part 2 of 2)

Organism: Homo sapiens
Source: Rat Genome Database disease ontology annotations
Evidence codes: EXP inferred from experiment; HEP high-throughput expression pattern; IAGP association of genotype and phenotype; IEP expression pattern

A thymus cancer that derives from epithelial cells located in the thymus. The tumor cells in a thymoma look similar to the normal cells of the thymus, grow slowly, and rarely spread beyond the thymus.

Genes annotated directly: IAGP from ClinVar, continued:
CSPP1, CSTF3-DT, CTCF, CTCFL, CTDSP2, CTDSPL2, CTIF, CTNNA1, CTNNAL1, CTNNBIP1, CTR9, CTSA, CTSC, CTSK, CTSO, CTSZ, CTTN, CTTNBP2, CTXN2, CUL1, CUL3, CUL4B, CUL5, CUL9, CUX1,
CUX2, CWC27, CX3CR1, CXCL8, CXXC1, CYB561, CYB5R1, CYB5R2, CYBA, CYFIP2, CYP21A2, CYP27B1, CYP2C18, CYP4X1, CYP51A1, CYP7A1, CYTH2, CYTH4, CYTIP, D2HGDH, DAAM2, DAB2, DAGLB, DAO, DAP3,
DAPK2, DARS1, DAZAP1, DCAF13, DCAF6, DCAF8, DCDC2, DCHS2, DCLK2, DCLRE1C, DCP1A, DCTN1, DCTN4, DCUN1D3, DCUN1D5, DCXR, DDIT4L, DDOST, DDR1, DDX11, DDX27, DDX31, DDX43, DDX46, DDX5,
DDX50, DDX59, DDX60L, DEF8, DEFA4, DEFA5, DELE1, DENND1C, DENND2A, DENND2B, DENND2C, DENND5B, DENND6B, DEPDC7, DEPTOR, DERL1, DGCR8, DGKA, DGKD, DGKH, DGKQ, DHPS, DHRS2, DHRS3, DHRS4,
DHTKD1, DHX16, DHX34, DHX38, DHX57, DHX8, DHX9, DIAPH1, DIAPH2, DIAPH3, DIDO1, DIP2A, DIP2B, DIP2C-AS1, DIS3L, DISP2, DLAT, DLC1, DLEU2, DLG1, DLG2, DLG3, DLG4, DLG5, DLGAP1,
DLGAP2, DLL1, DLL4, DMC1, DMTF1, DMWD, DMXL1, DNA2, DNAAF5, DNAAF9, DNAH1, DNAH10, DNAH12, DNAH14, DNAH17, DNAH2, DNAH6, DNAH8, DNAJA4, DNAJB12, DNAJB14, DNAJB9, DNAJC10, DNAJC18, DNAJC24,
DNAJC8, DNAL1, DNHD1, DNM1L, DNMT3L, DNTTIP1, DOCK1, DOCK10, DOCK4, DOCK8, DOK5, DOP1B, DOT1L, DPF2, DPF3, DPH1, DPM2, DPP10, DPP3, DPP4, DPP8, DPY19L2, DPY19L3, DPYD, DPYSL2,
DRAM2, DRC11, DRD4, DRG1, DROSHA, DSE, DSG2, DSTYK, DTNB, DTNBP1, DUSP1, DUSP10, DUSP11, DUSP15, DUSP26, DUSP5, DUSP9, DYNC1H1, DYNC1I2, DYNC2H1, DYNC2I1, DYRK1A, DYRK1B, DYTN, DZIP3,
E2F1, E2F2, E2F3, E2F4, E4F1, EBF3, EBP, ECD, ECE1, ECEL1, ECHDC2, ECHDC3, ECI1, ECT2, ECT2L, EDC3, EDF1, EDIL3, EDNRA, EEF1AKMT3, EEF1D, EEF2K, EEIG2, EFCAB11, EFCAB13,
EFCAB5, EFCAB6, EFHB, EFR3A, EFR3B, EGFL6, EGFL7, EGFR, EGR3, EHBP1L1, EHD1, EHD2, EHMT1, EHMT2, EIF2AK4, EIF3B, EIF3D, EIF3F, EIF3H, EIF3J, EIF3L, EIF4B, EIF4E, EIF4E3, EIF4G1,
EIF4G2, EIF4G3, EIF5B, ELAC1, ELAC2, ELF2, ELF4, ELK3, ELL, ELL2, ELMO1, ELN, EMC10, EMC3, EMID1, EMILIN1, EML1, EML4, EML6, ENDOV, ENO1, ENO3, ENOX2, ENPP1, ENPP2,
ENPP3, ENSA, ENTPD2, ENTPD5, ENTREP2, ENTREP3, EP400, EPB41L3, EPB41L4A, EPB41L4B, EPB41L5, EPC1, EPCAM, EPHA2, EPHA6, EPHA7, EPHB4, EPHX2, EPN1, EPN3, EPS8, EPS8L1, EPS8L2, ERAP1, ERBIN,
ERC1, ERCC6L2, ERCC8, ERG, ERGIC1, ERI2, ERICH4, ERICH6, ERICH6B, ERMN, ERMP1, ERO1A, ERO1B, ESCO2, ESD, ESF1, ESM1, ESPL1, ESPN, ESR1, ESR2, ESRP1, ESYT1, ESYT2, ETNK2,
EVA1A, EVA1C, EVPL, EVPLL, EXD3, EXO1, EXOC1, EXOC2, EXOC5, EXOC6, EXOC6B, EXOSC1, EXOSC8, EXOSC9, EXT2, EXTL1, EYA3, EYS, F13A1, FAABTP, FABP3, FADS3, FAF1, FAF2, FAHD2B,
FAIM2, FAM107B, FAM110B, FAM114A2, FAM117A, FAM131C, FAM13A, FAM13C, FAM149A, FAM149B1, FAM161B, FAM168A, FAM169A, FAM171A2, FAM182A, FAM182B, FAM186B, FAM193B, FAM20A, FAM20C, FAM221A, FAM222A, FAM227B, FAM228A, FAM41C,
FAM53B, FAM76A, FAM76B, FAM8A1, FAM90A1, FANCA, FANCG, FANCI, FANCM, FARP2, FARSB, FASTK, FASTKD1, FAT1, FAT4, FBH1, FBL, FBLN1, FBN1, FBN3, FBRSL1, FBXL16, FBXL18, FBXL2, FBXL20,
FBXL8, FBXO2, FBXO27, FBXO28, FBXO3, FBXO31, FBXO32, FBXO4, FBXO43, FBXO44, FBXO7, FBXO8, FBXO9, FBXW10, FBXW10B, FBXW9, FCER1G, FCGR2B, FCHO1, FCHSD1, FCHSD2, FCMR, FCN3, FCRL1, FCSK,
FDFT1, FECH, FEM1B, FEM1C, FER, FER1L5, FERMT1, FES, FEZ2, FGF18, FGF5, FGFBP2, FGFR1, FHAD1, FHIP2B, FHL2, FHL3, FIGN, FIP1L1, FIRRM, FKBP11, FKBP15, FKBP5, FLACC1, FLII,
FLNA, FLNB, FLNC, FLT1, FLT3, FLVCR1, FLVCR1-DT, FLYWCH1, FLYWCH2, FMNL3, FMR1, FN1, FNDC3A, FNIP2, FOSL1, FOXO1, FOXP1, FOXP4, FOXR1, FRAS1, FRG1, FRMD1, FRMD3, FRMPD2, FRMPD4,
FRRS1, FRS3, FSCN1, FSCN3, FSIP2, FUBP3, FURIN, FUS, FUT1, FXN, FXR1, FXYD1, FXYD5, FYB2, FYCO1, FZD3, G2E3, G6PC1, GABPA, GABPB1, GABPB2, GABRB2, GABRG3, GAK, GAL3ST2,
GAL3ST3, GALM, GALNS, GALNT13, GALNT15, GALNT16, GALNT17, GALNT18, GALNT3, GALNT7, GALNT9, GALNTL6, GAMT, GANC, GARIN1B, GARIN5B, GARS1, GAS2, GAS7, GATAD2A, GATB, GATD3, GBE1, GBF1, GBP2,
GCC2, GCLC, GCLM, GCN1, GDPD5, GEMIN2, GEMIN5, GEN1, GET3, GET4, GFI1, GFM1, GFRA2, GGCX, GGH, GGNBP2, GGPS1, GGT1, GHDC, GIGYF1, GINM1, GIT2, GLB1L2, GLDC, GLG1,
GLI4, GLIS1, GLRX3, GLYR1, GMFB, GMFG, GMNN, GMPR, GMPS, GNAL, GNAT2, GNB5, GNE, GNL3, GNPTAB, GNS, GOLGA1, GOLGA2, GOLGA3, GOLGA4, GOLGA7, GOLPH3L, GPATCH1, GPATCH3, GPBP1L1,
GPCPD1, GPHN, GPM6A, GPNMB, GPR108, GPR139, GPR142, GPR158, GPR26, GPRC5C, GPS1, GPS2, GPSM1, GPSM2, GPX3, GRAMD1A, GRAMD1B, GRAMD1C, GRAP2, GREP1, GRHL1, GRHL3, GRIA3, GRID2, GRID2IP,
GRIK2, GRIN2C, GRIN2D, GRIN3A, GRIN3B, GRM4, GRM5, GRM7, GRM8, GSK3B, GSR, GSTM4, GSTZ1, GTF2B, GTF2E1, GTF2F1, GTF3A, GTF3C2, GTF3C3, GTPBP10, GTPBP4, GUCY1A1, GULP1, GXYLT1, H6PD,
HABP2, HACE1, HACL1, HACL2, HADHB, HAP1, HAPLN3, HAS3, HAVCR2, HBP1, HBQ1, HCK, HCLS1, HDAC1, HDAC10, HDAC4, HDAC5, HDAC9, HDC, HDGFL2, HDHD5, HEATR1, HEATR3, HEATR5A, HEATR5B,
HECTD1, HEG1, HELB, HELQ, HELZ2, HEMK1, HERC2, HERC3, HERC4, HERC5, HES3, HEXD, HGS, HGSNAT, HHIP, HIP1, HIP1R, HIPK1, HIPK2, HIVEP3, HKDC1, HLA-B, HLA-C, HLA-DMB, HLA-DOA,
HLA-DPA1, HLA-DPB1, HLA-DQA2, HLA-DQB1, HLA-DQB2, HLA-DRB1, HLA-G, HMCN1, HMG20A, HMG20B, HMGCL, HMGCLL1, HMGCR, HMGN2, HMGXB3, HMMR, HMOX1, HNMT, HNRNPA2B1, HNRNPC, HNRNPDL, HNRNPM, HNRNPUL1, HOGA1, HOMER3,
HOOK3, HOPX, HORMAD2, HOXA1, HOXA3, HOXB9, HPRT1, HPS5, HRC, HS1BP3, HS3ST4, HS3ST6, HSD11B1L, HSD17B4, HSD17B7, HSD17B8, HSF2, HSP90AB1, HSP90B1, HSPA8, HSPG2, HSPH1, HTATIP2, HTR1E, HTR3C,
HTRA3, HTT, HUNK, HUWE1, HYKK, IAH1, IARS1, ICA1, ICA1L, ICAM1, ICE1, ID4, IDH3G, IDNK, IDO1, IDS, IFFO1, IFFO2, IFI35, IFI6, IFRD1, IFT25, IFT43, IFT46, IFT52,
IFT74, IFT88, IGDCC3, IGDCC4, IGF1R, IGF2R, IGSF21, IGSF5, IGSF8, IGSF9, IGSF9B, IKBKB, IKZF5, IL10RA, IL12RB1, IL12RB2, IL13RA1, IL15RA, IL16, IL17RE, IL1R1, IL1RN, IL23R, IL27RA, IL31RA,
IL3RA, IL4I1, IL6R, IL6ST, ILDR2, ILF2, IMPA1, INCENP, INF2, ING1, ING3, INO80, INPP4A, INPP5F, INPP5K, INSC, INSR, INTS1, INTS10, INTS12, INTS13, INTS14, INTS2, INTS3, INTS4,
INTS6L, INTS8, INTS9, INTU, INVS, IPO11, IPPK, IQCB1, IQCE, IQCK, IQCN, IQGAP3, IRAG1, IRAG2, IRAK1, IRAK2, IRF7, IRS2, IRX3, ISG20L2, ITCH, ITGA3, ITGA4, ITGA9, ITGAM,
ITGAX, ITGB1, ITGB1BP1, ITGB3, ITGB6, ITGB8, ITIH4, ITIH5, ITM2A, ITPKA, ITPKB, ITPKC, ITPR2, ITPR3, ITPRIPL2, ITSN1, ITSN2, IWS1, JAG2, JAKMIP1, JAKMIP3, JAM2, JARID2, JDP2, JHY,
JMJD8, JOSD2, JPH1, JRKL, KALRN, KANSL1, KANSL2, KARS1, KAT2B, KAT7, KATNAL1, KATNAL2, KATNIP, KAZALD1, KCNAB1, KCNAB3, KCNH1, KCNH2, KCNK13, KCNK17, KCNK5, KCNMA1, KCNMB3, KCNU1, KCTD17,
KCTD18, KCTD19, KCTD2, KCTD20, KCTD21-AS1, KDM1A, KDM2B, KDM4C, KDM5B, KDM5D, KDR, KEAP1, KERA, KHDRBS3, KHSRP, KIAA0319, KIAA0586, KIAA0825, KIAA1217, KIAA1671, KIDINS220, KIF13B, KIF17, KIF18A, KIF18B,
KIF1B, KIF21A, KIF21B, KIF24, KIF27, KIF5C, KIF7, KIFAP3, KIFC1, KIN, KIR2DL3, KITLG, KLC3, KLF11, KLF3, KLF6, KLHDC1, KLHDC2, KLHDC4, KLHL17, KLHL27, KLHL3, KLHL6, KLHL7, KLK1,
KLK11, KLK12, KLKB1, KLRF1, KLRG2, KMT2C, KMT2E, KMT5C, KNSTRN, KNTC1, KPNA6, KRABD3, KREMEN2, KRT1, KRT2, KRT222, KRT27, KRT83, KRT86, KTN1, L3HYPDH, L3MBTL1, L3MBTL2, L3MBTL3, L3MBTL4,
LACTB, LAIR2, LAMA2, LAMA3, LAMB3, LAMB4, LAMC1, LAMC2, LAMP1, LAMP2, LAPTM4B, LARGE2, LARP1, LARP1B, LARP4, LARS1, LASP1, LAT2, LATS1, LATS2, LCMT1, LCOR, LDB1, LDHA, LDHC,
LDLR, LDLRAP1, LEF1, LEMD2, LEMD3, LENG1, LENG8, LEO1, LGALS1, LGALS3, LGALS8, LGALS9, LGSN, LHFPL2, LHPP, LIG3, LILRB1, LILRB4, LIMA1, LIMCH1, LIME1, LIMK2, LIMS2, LIN7B, LINC00265,
LINC00381, LINC00635, LINC00654, LINC00862, LINC01366, LINC01559, LINC01590, LINC02145, LINC02453, LINC02610, LINGO3, LIPA, LIPC, LIPF, LIPN, LMBRD1, LMBRD2, LMCD1, LMF2, LMNB1, LMNTD2, LMTK2, LMTK3, LNPK, LOC100652768,
LONP1, LOXL1, LOXL3, LPA, LPCAT2, LPCAT4, LPP, LRBA, LRCH3, LRIG1, LRIG2, LRP10, LRP12, LRP1B, LRP2, LRP3, LRP4, LRPPRC, LRRC20, LRRC27, LRRC37B, LRRC45, LRRC47, LRRC58, LRRFIP1,
LRRFIP2, LRRK1, LRRK2, LSG1, LSMEM1, LSP1, LSR, LSS, LTBP1, LTBP4, LTBR, LTV1, LUC7L3, LURAP1L, LUZP1, LYPLA2, LYST, MACF1, MACO1, MACROD1, MACROD2, MACROH2A2, MAF, MAFF, MAK,
MAK16, MAL2, MAMDC2, MAMDC4, MAN1A1, MAN1B1, MAN2B1, MAP2K1, MAP2K5, MAP2K6, MAP2K7, MAP3K10, MAP3K11, MAP3K14, MAP3K19, MAP3K6, MAP4, MAP4K2, MAP4K4, MAP7D2, MAP9, MAPK4, MAPK8IP3, MAPK9, MAPKAP1,
MAPKAPK3, MAPKAPK5, MAPKBP1, MAPT, MARCHF5, MARCHF6, MARCHF8, MARCKS, MARK2, MARK3, MASP1, MAST2, MAST3, MAST4, MAT2B, MATK, MAX, MBD1, MBD2, MBOAT1, MBOAT2, MBTPS2, MCCC1, MCCC2, MCF2,
MCF2L, MCF2L2, MCM10, MCM2, MCM3, MCM6, MCOLN2, MCRIP1, MCTP1, MCTP2, MCUB, MDGA2, MDN1, ME1, MEAF6, MECP2, MED12L, MED13, MED16, MED24, MED25, MED27, MED30, MED4, MED6,
MED7, MEG3, MEGF6, MEI1, MEIG1, MEIS1, MELK, MELTF, MERTK, MEST, METAP1D, METAP2, METTL23, METTL25B, METTL2A, METTL4, MFAP3L, MFSD1, MFSD12, MGA, MGAM, MGAT5, MGME1, MGMT, MGRN1,
MGST1, MIA2, MIA3, MIB1, MIB2, MICA, MICAL2, MICAL3, MICALL1, MICALL2, MICU3, MIDEAS, MIDN, MIER2, MIF-AS1, MIGA1, MINDY2, MINK1, MIPOL1, MIR550A3HG, MIS18A, MITD1, MKLN1, MKNK1, MKNK2,
MLEC, MLLT3, MLLT6, MLPH, MLXIP, MLXIPL, MMAB, MME, MMP11, MMP14, MMP15, MMS19, MOB1A, MOB1B, MOB3A, MOCOS, MOG, MOK, MON2, MORC1, MORC3, MORF4L1, MORF4L2, MORN1, MORN2,
MPHOSPH6, MPHOSPH9, MPI, MPP4, MPP7, MPPED2, MPRIP, MPZ, MPZL1, MRAP2, MRC2, MRE11, MRFAP1L1, MRGBP, MRI1, MRO, MROH5, MRPL1, MRPL2, MRPL20, MRPL28, MRPL4, MRPL48, MRPL49, MRPL58,
MRPS2, MRPS31, MRPS5, MRS2, MRTFB, MS4A1, MSH3, MSI1, MSL1, MSL2, MSMO1, MSR1, MSRB2, MTA3, MTBP, MTCH1, MTCH2, MTCL2, MTERF3, MTF2, MTFMT, MTHFD1, MTHFD1L, MTHFSD, MTMR10,
MTMR12, MTMR4, MTMR6, MTO1, MTOR, MTR, MTREX, MTX2, MUC12, MUC16, MUC4, MUC5B, MUL1, MUS81, MVP, MX1, MXD3, MYADM, MYBL1, MYBL2, MYH11, MYH14, MYH9, MYLK2, MYO10,
MYO15A, MYO15B, MYO18A, MYO18B, MYO19, MYO1A, MYO1E, MYO1G, MYO1H, MYO5A, MYO5B, MYO6, MYO7A, MYO7B, MYO9A, MYOCD, MYOF, MYOM1, MYOM2, MYORG, MYPN, N4BP1, N4BP2L1, NAA20, NAA25,
NAALADL1, NAGA, NAGLU, NAPB, NAPRT, NAPSA, NARS1, NASP, NAT10, NAT8, NATD1, NAV3, NAXD, NBAS, NBEAL1, NBPF1, NBPF3, NCALD, NCAM1, NCAN, NCAPD2, NCAPD3, NCAPG, NCBP1, NCF4,
NCK1, NCKAP1, NCKAP1L, NCKIPSD, NCOA1, NCOA2, NCOA3, NCOA6, NCOA7, NCR1, NCR3LG1, NCS1, NDC80, NDFIP1, NDRG2, NDST1, NDST2, NDUFA10, NDUFA3, NDUFA9, NDUFB10, NDUFS1, NDUFS2, NEBL, NECAP2,
NECTIN4, NEDD4L, NEGR1, NEK1, NEK11, NEK4, NELFB, NELFE, NEMP1, NEU1, NEU3, NEU4, NFASC, NFAT5, NFATC2, NFE2L1, NFIB, NFRKB, NFS1, NGEF, NHEG1, NHLRC4, NHSL3, NIBAN3, NID2,
NIN, NINL, NIPBL, NIPSNAP1, NIPSNAP3A, NISCH, NIT2, NKIRAS2, NLE1, NLGN2, NLGN3, NLN, NLRC3, NLRC5, NLRP11, NLRP12, NLRP2, NLRP3, NLRP4, NLRP6, NLRX1, NME4, NME7, NMI, NMNAT2,
NMRK1, NMT1, NMU, NNMT, NOC2L, NOC3L, NODAL, NOL10, NOL12, NOL4L, NOL7, NOL9, NOLC1, NOMO1, NOP53, NOP56, NOS1, NOS1AP, NOS2, NOSIP, NOSTRIN, NOTCH1, NOTCH2, NOTCH4, NOTUM,
NOVA2, NOX3, NPAS2, NPAT, NPC1, NPEPPS, NPFFR1, NPM2, NPNT, NPR1, NR1H2, NR1I2, NR1I3, NR2C1, NR3C2, NR4A3, NR5A2, NRAP, NRCAM, NRG1, NSA2, NSD2, NSD3, NSG1, NSMAF,
NSUN2, NSUN4, NT5C2, NT5DC3, NT5M, NTN1, NTN4, NTN5, NTRK1, NTS, NUBP2, NUCB1, NUCKS1, NUDT13, NUDT16, NUF2, NUMB, NUP107, NUP133, NUP153, NUP155, NUP188, NUP210L, NUP37, NUP85,
NUP88, NUP93, NUP98, NUSAP1, NVL, NXF3, NXN, NXNL2, NYAP1, OAS2, OAZ1, OBSCN, OBSL1, OCEL1, ODAD4, ODF2, ODF2L, ODR4, OLFM1, OPRM1, OPTN, OR2L13, OR51B5, ORC4, ORC6,
OSBP, OSMR, OTUD7B, OTULINL, OXA1L, OXNAD1, OXR1, OXSR1, P2RX4, P2RX6, P3H3, P4HA3, PABIR3, PABPC4, PACRGL, PADI2, PAFAH1B1, PAFAH2, PAGE2B, PAH, PAIP1, PAK1, PALD1, PALM, PAN2,
PAN3, PANK1, PANK4, PAOX, PAPLN, PAPOLA, PAPOLG, PAPPA, PAPPA2, PAPSS1, PAQR7, PARD3, PARD6A, PARD6B, PARP12, PARP15, PARP4, PARP6, PARP8, PARP9, PARPBP, PARVA, PARVB, PATJ, PATL1,
PAX6, PBXIP1, PCDH15, PCDH9, PCED1A, PCF11, PCGF3, PCGF5, PCID2, PCLO, PCM1, PCNT, PCNX1, PCNX3, PCSK5, PCSK6, PCTP, PCYOX1L, PCYT1A, PCYT2, PDCD11, PDCD4, PDCD6, PDE11A, PDE1B,
PDE1C, PDE2A, PDE3A, PDE4B, PDE4D, PDE5A, PDE6B, PDE8A, PDE8B, PDE9A, PDGFB, PDIA5, PDK2, PDLIM2, PDLIM5, PDS5A, PDS5B, PDZD2, PELI2, PER2, PER3, PEX1, PEX13, PEX2, PEX3,
PEX6, PFKFB3, PFKP, PGA3, PGAP6, PGBD1, PGBD5, PGD, PGGT1B, PGM2L1, PGPEP1, PGR, PHACTR4, PHAF1, PHB2, PHC1, PHC2, PHF1, PHF10, PHF12, PHF14, PHF19, PHF2, PHF20, PHF3,
PHKA1, PHKB, PHKG2, PHLDB1, PHLPP1, PHLPP2, PHRF1, PHTF1, PHTF2, PI4K2A, PI4KA, PI4KB, PIAS1, PIAS2, PICALM, PIDD1, PIEZO1, PIGB, PIGG, PIGP, PIGX, PIK3C2B, PIK3C2G, PIK3CB, PIK3IP1,
PIK3R1, PIK3R5, PIK3R6, PIKFYVE, PIMREG, PIP4K2B, PIP5K1C, PISD, PITPNA, PITPNC1, PITRM1, PIWIL1, PIWIL3, PKD1, PKD1L1, PKD1L2, PKD1L3, PKDCC, PKHD1L1, PKN1, PKN2, PKN3, PKNOX1, PKNOX2, PKP4,
PLA1A, PLA2G12A, PLA2G4E, PLA2G4F, PLCB2, PLCB4, PLD2, PLD5, PLEKHA4, PLEKHA5, PLEKHA7, PLEKHA8, PLEKHG2, PLEKHG4B, PLEKHG5, PLEKHG6, PLEKHH2, PLEKHJ1, PLEKHO2, PLK4, PLOD2, PLPPR1, PLPPR5, PLS1, PLXDC1,
PLXDC2, PLXNB2, PLXNB3, PLXNC1, PLXND1, PM20D2, PMEPA1, PML, PMP22, PMS1, PNCK, PNKD, PNKP, PNPLA3, PNPLA6, PNPLA7, PNPT1, POC1A, POLA1, POLD1, POLE2, POLQ, POLR2A, POLR2E, POLR3B,
POLR3E, POP4, POR, POSTN, POTED, POU2F3, POU6F2, PPA2, PPARGC1B, PPAT, PPFIA2, PPFIA3, PPHLN1, PPIE, PPIP5K2, PPM1B, PPM1F, PPM1K, PPP1R11, PPP1R12B, PPP1R13L, PPP1R16A, PPP1R21, PPP1R27, PPP1R37,
PPP1R3F, PPP1R9A, PPP2R3B, PPP2R5A, PPP2R5C, PPP3CA, PPP3CB, PPP3CC, PPP4R1, PPP4R2, PPP6R3, PPWD1, PRAM1, PRDM1, PRDM10, PRDM11, PRDM15, PRDX1, PRDX3, PRELID2, PRELID3A, PREPL, PREX1, PREX2, PRICKLE4,
PRIM1, PRIM2, PRIMA1, PRKACA, PRKACB, PRKAG2, PRKAR1A, PRKAR2A, PRKAR2B, PRKCA, PRKCE, PRKCG, PRKCI, PRKCQ, PRKCZ, PRKDC, PRKX, PRMT2, PRMT3, PRMT7, PRND, PROM2, PROSER1, PROX1, PRPF3,
PRPF6, PRPF8, PRPS2, PRR12, PRR14L, PRR5, PRR5L, PRRC1, PRRC2A, PRSS16, PRSS36, PRSS37, PRXL2A, PRXL2C, PSAT1, PSD, PSD3, PSEN1, PSEN2, PSG2, PSG9, PSIP1, PSMA5, PSMC3, PSMC3IP,
PSMC4, PSMC6, PSMD2, PSMD3, PSMD6, PSMD7, PSMD8, PSME3, PSME4, PSMF1, PSMG1, PSPC1, PSPH, PSTK, PSTPIP2, PTCD3, PTCH1, PTEN, PTGER3, PTGES2, PTH2R, PTK2, PTK7, PTPDC1, PTPN11,
PTPN13, PTPN3, PTPRB, PTPRC, PTPRD, PTPRE, PTPRF, PTPRH, PTPRM, PTPRN2, PTPRO, PTPRS, PTPRU, PTPRZ1, PUDP, PUM1, PUM2, PUM3, PUS1, PVT1, PWP2, PWWP3A, PXDNL, PYCR3, PYGB,
PYROXD1, PYROXD2, QDPR, QNG1, QPCT, QPCTL, QRICH1, QRICH2, QSOX1, QSOX2, QTGAL, R3HDM1, R3HDM4, RAB11FIP1, RAB12, RAB17, RAB19, RAB21, RAB2B, RAB34, RAB3IL1, RAB41, RAB5C, RAB6A, RAB6B,
RABEP1, RABGAP1L, RABGEF1, RABL2A, RABL2B, RABL3, RACK1, RAD17, RAD21, RAD23A, RAD23B, RAD51, RAD54B, RAD54L, RAI14, RALA, RALGAPA1, RALGAPA2, RALGAPB, RALGDS, RAMP1, RANBP1, RANBP17, RANBP3, RANBP3L,
RANBP9, RANGAP1, RAP1GAP, RAP1GDS1, RAPGEF1, RAPGEF3, RAPGEF5, RAPH1, RASA3, RASAL1, RASGEF1A, RASGRF1, RASGRP1, RASGRP3, RASGRP4, RASSF1, RB1CC1, RBBP6, RBBP8, RBFOX2, RBM18, RBM19, RBM20, RBM26, RBM28,
RBM33, RBM39, RBM7, RBMS3, RCCD1, RCE1, RCOR2, RCOR3, RCVRN, RDH13, RECQL5, REEP1, RELB, RELCH, RELL1, REM2, RENBP, RER1, RERE, RERGL, RETSAT, REV1, REXO1, RFC1, RFC2,
RFT1, RFTN2, RFWD3, RFX3, RFX5, RFX6, RFX7, RFXANK, RGL1, RGP1, RGS1, RGS10, RGS14, RGS19, RGS20, RGS6, RGSL1, RHBDD3, RHBDF1, RHBDL1, RHEBL1, RHNO1, RHOT1, RHOU, RHPN1,
RIC3, RICTOR, RIF1, RIGI, RILPL1, RIMBP2, RIMKLB, RIMS3, RIN1, RIN3, RIPOR3, RIT2, RMND5B, RMP64, RND1, RND3, RNF10, RNF111, RNF126, RNF128, RNF141, RNF145, RNF149, RNF150, RNF152,
RNF168, RNF170, RNF19B, RNF2, RNF20, RNF207, RNF212, RNF214, RNF215, RNF216, RNF220, RNF39, RNF4, RNF40, RNF44, RNGTT, RNH1, RNPC3, ROBO2, RP2, RPAP3, RPE, RPF2, RPGRIP1, RPIA,
RPL13, RPL18, RPL23A, RPL28, RPL3, RPL36AL, RPL38, RPL7, RPL8, RPRD1A, RPS13, RPS19BP1, RPS2, RPS27, RPS27L, RPS3A, RPS6KA2, RPS6KA4, RPS6KA5, RPS6KB1, RPS6KL1, RPS8, RPTOR, RPUSD3, RPUSD4,
RRAGC, RRAGD, RRBP1, RRM1, RRM2, RRP1, RRP12, RRP1B, RSAD1, RSF1, RSPH14, RSPH9, RSPO4, RSPRY1, RTCA, RTF1, RTKN2, RTN4IP1, RTTN, RUFY3, RUNX1, RUNX3, RUSC2, RUVBL1, RUVBL2,
RWDD4, RYR1, RYR3, S100PBP, SAAL1, SACK1D, SAFB, SAFB2, SAMD14, SAMD4B, SAMD5, SAMTOR, SANBR, SAP30BP, SARM1, SARNP, SARS2, SART3, SATB1, SATB2, SAXO6, SBF2, SBNO2, SBSPON, SCAF11,
SCAMP3, SCAMP4, SCAPER, SCD, SCLT1, SCN2B, SCN3A, SCNN1B, SCNN1D, SCO1, SCPEP1, SCRIB, SCRN2, SDCCAG8, SDF2L1, SDHA, SDHAF4, SDK1, SDK2, SEC11C, SEC14L1, SEC16A, SEC22C, SEC23A, SEC23B,
SEC24A, SEC24B, SEC24C, SEC63, SECISBP2, SECTM1, SEL1L2, SELENOW, SELP, SEMA3B, SEMA3D, SEMA4D, SEMA5A, SEMA6A, SENP1, SENP6, SEPTIN11, SEPTIN3, SEPTIN6, SEPTIN9, SERGEF, SERINC1, SERINC5, SERP1, SERPINE2,
SERPINF1, SERPINI1, SERTAD2, SERTAD4-AS1, SESN2, SETD1A, SETD3, SETD4, SETDB1, SETX, SF1, SF3B1, SF3B3, SFI1, SFMBT1, SFPQ, SFT2D2, SFTPA2, SFXN1, SFXN3, SGF29, SGSH, SH2D2A, SH2D3A, SH2D3C,
SH2D4A, SH2D7, SH3BGRL2, SH3BP1, SH3BP2, SH3BP5, SH3GLB2, SH3PXD2B, SH3TC1, SHC1, SHC3, SHCBP1, SHCBP1L, SHKBP1, SHMT1, SHOC1, SHPK, SHPRH, SHROOM1, SIDT2, SIGIRR, SIGLEC1, SIN3B, SIPA1, SIPA1L1,
SIPA1L3, SIRT3, SIRT6, SKA1, SKA3, SKAP2, SKIC2, SKOR1, SLA2, SLAIN1, SLAMF8, SLC10A7, SLC12A3, SLC12A4, SLC12A6, SLC16A5, SLC17A3, SLC18B1, SLC1A1, SLC1A2, SLC1A3, SLC22A17, SLC23A1, SLC23A2, SLC24A2,
SLC25A1, SLC25A13, SLC25A18, SLC25A26, SLC25A35, SLC25A36, SLC25A42, SLC25A43, SLC25A46, SLC26A5, SLC27A1, SLC27A2, SLC27A4, SLC27A6, SLC29A4, SLC2A10, SLC2A13, SLC2A8, SLC30A5, SLC30A7, SLC33A2, SLC34A1, SLC34A2, SLC34A3, SLC35B4,
SLC35F2, SLC35G1, SLC36A1, SLC36A4, SLC37A1, SLC37A3, SLC38A1, SLC38A7, SLC39A10, SLC39A14, SLC39A5, SLC3A2, SLC41A1, SLC41A2, SLC43A1, SLC43A3, SLC44A2, SLC47A1, SLC48A1, SLC49A3, SLC49A4, SLC4A11, SLC4A1AP, SLC4A2, SLC4A3,
SLC4A5, SLC4A8, SLC66A1, SLC6A12, SLC6A13, SLC6A15, SLC6A18, SLC6A6, SLC6A7, SLC75A1, SLC7A6, SLC7A9, SLC8A1, SLC8A3, SLC9A3, SLC9A5, SLC9A7, SLC9A9, SLC9B1, SLCO2A1, SLCO2B1, SLFN13, SLIT2, SLX9, SMAD2,
SMAD4, SMAP2, SMARCA4, SMARCAD1, SMARCC1, SMARCD2, SMC1A, SMC1B, SMC2, SMC3, SMC5, SMCO4, SMG5, SMG7, SMG9, SMIM14, SMPD4, SMS, SMTN, SMU1, SMURF2, SMYD3, SNAPC4, SNHG12, SNIP1,
SNRNP200, SNRNP27, SNRNP40, SNRNP48, SNRNP70, SNRPA, SNRPA1, SNTB1, SNTB2, SNUPN, SNX11, SNX14, SNX19, SNX24, SNX25, SNX27, SNX29, SNX30, SOCS5, SOD2, SOHLH1, SON, SORBS1, SORBS2, SORBS3,
SORCS1, SORCS2, SORL1, SORT1, SOS2, SOX13, SOX6, SP4, SPAG9, SPARC, SPARCL1, SPATA13, SPATA16, SPATA21, SPATA22, SPATA41, SPATA6L, SPATC1L, SPATS2L, SPC24, SPDL1, SPEF2, SPEN, SPG11, SPIB,
SPIDR, SPIRE1, SPIRE2, SPMIP1, SPMIP3, SPMIP7, SPN, SPNS1, SPNS3, SPON1, SPOP, SPPL2A, SPPL2B, SPPL3, SPRYD7, SPSB1, SPTA1, SPTB, SPTBN1, SPTBN2, SPTBN4, SPTBN5, SPTLC1, SPTLC2, SQLE,
SQOR, SRBD1, SREBF1, SREK1IP1, SRGAP3, SRP14-DT, SRPX2, SRRT, SRSF4, SRXN1, SS18L1, SSBP3, SSR4, ST6GAL1, ST7L, STAB1, STAG1, STAG2, STAM, STARD13, STARD3, STARD3NL, STAT1, STAT5A, STAT5B,
STC1, STC2, STEAP1B, STEAP3, STK10, STK11, STK11IP, STK17A, STK26, STK32A, STK32C, STK33, STK35, STK36, STK38L, STK4, STN1, STOML1, STOML3, STOX1, STOX2, STRAP, STRBP, STRIP2, STRN,
STX12, STX17, STX18, STX1B, STX2, STX5, STX7, STXBP4, STXBP5, SUB1, SUCO, SUMF2, SUN1, SUN5, SUPT3H, SUPT5H, SUPT6H, SUPV3L1, SURF2, SUSD4, SUSD6, SV2B, SVEP1, SVIL, SWT1,
SYAP1, SYBU, SYCE1L, SYCP2, SYCP2L, SYCP3, SYMPK, SYNE2, SYNGR4, SYNJ1, SYNM, SYNPO2, SYNRG, SYT11, SYT6, SYT9, SYTL2, SYTL5, SYVN1, TAB3, TACC2, TACC3, TAF12, TAF13, TAF15,
TAF1A, TAF1B, TAF2, TAF3, TAF4B, TAF5, TAF8, TAF9B, TANGO6, TAOK3, TAPBP, TARBP1, TARM1, TARS1, TASOR, TASOR2, TASP1, TATDN2, TBATA, TBC1D1, TBC1D14, TBC1D15, TBC1D17, TBC1D23, TBC1D2B,
TBC1D31, TBC1D5, TBC1D8B, TBC1D9, TBC1D9B, TBCD, TBCE, TBK1, TBL1X, TBL1XR1, TBL3, TBPL1, TBX15, TC2N, TCERG1, TCF3, TCF4, TCF7L2, TCP11L1, TCP11L2, TCTN1, TCTN3, TDP1, TEAD1, TEC,
TECPR1, TEDC2, TEFM, TEKT2, TENM1, TENM2, TENM3, TENT4B, TEP1, TERB2, TERT, TES, TESC, TESPA1, TET1, TEX11, TEX14, TEX29, TEX30, TEX35, TFAP4, TFB1M, TFIP11, TFPT, TFR2,
TGFBRAP1, TGOLN2, TH, THAP2, THAP3, THAP7, THBS1, THNSL2, THOC5, THOC6, THOP1, THSD4, THSD7A, THUMPD3, TIAL1, TIAM1, TICAM1, TICRR, TIGIT, TIMD4, TIMELESS, TIMM9, TIPARP, TIPRL, TJAP1,
TJP3, TKFC, TKT, TLDC2, TLE4, TLK1, TLN1, TM9SF3, TMBIM6, TMC8, TMCC3, TMCO1, TMED10, TMEM106B, TMEM106C, TMEM114, TMEM120B, TMEM121B, TMEM123, TMEM131L, TMEM134, TMEM135, TMEM143, TMEM14B, TMEM150C,
TMEM154, TMEM163, TMEM164, TMEM176B, TMEM178B, TMEM184A, TMEM184B, TMEM191C, TMEM201, TMEM202, TMEM208, TMEM222, TMEM237, TMEM242, TMEM245, TMEM25, TMEM255B, TMEM266, TMEM35B, TMEM38B, TMEM50A, TMEM51-AS1, TMEM62, TMEM63B, TMEM67,
TMEM71, TMEM87B, TMEM8B, TMIGD2, TMPRSS6, TMPRSS7, TMPRSS9, TMTC1, TMTC3, TMTC4, TMX3, TMX4, TNC, TNFRSF10B, TNFRSF25, TNFSF14, TNIK, TNK1, TNKS, TNKS2, TNNC1, TNNI1, TNNT2, TNRC18, TNS2,
TNS3, TOGARAM1, TOGARAM2, TONSL, TOP3B, TOPBP1, TOR2A, TOX, TP53I11, TP63, TPCN2, TPK1, TPM4, TPP1, TPRKB, TPSD1, TPST1, TPT1-AS1, TPTE, TPTE2, TRAF6, TRAF7, TRAK1, TRAK2, TRAM2,
TRAPPC11, TRAPPC12, TRAPPC13, TRAPPC14, TRDMT1, TREM1, TREML2, TRIB1, TRIM22, TRIM23, TRIM3, TRIM33, TRIM35, TRIM38, TRIM43B, TRIM5, TRIM69, TRIP11, TRIP12, TRIP4, TRMT1, TRMT11, TRMT44, TRMT61B, TRMT9B,
TRO, TRPC4AP, TRPM2, TRPM8, TRPV1, TRPV2, TRUB1, TRUB2, TSC1, TSEN34, TSKS, TSNARE1, TSPAN14, TSPAN2, TSR1, TSR3, TSTD2, TTBK1, TTC12, TTC27, TTC28, TTC38, TTC7A, TTC9C, TTI2,
TTK, TTLL10, TTLL12, TTLL4, TTLL5, TTYH2, TUBB1, TUBGCP2, TULP1, TULP2, TULP3, TUT4, TVP23B, TXN2, TXNDC11, TXNDC16, TXNDC17, TXNDC9, TXNL1, TYRP1, TYW1B, TYW5, U2AF1L4, U2AF2, UACA,
UBA7, UBAC1, UBALD1, UBAP2L, UBASH3B, UBE2C, UBE2D4, UBE2E1, UBE2I, UBE2J1, UBE2V2, UBE3A, UBE3B, UBN1, UBN2, UBP1, UBQLN1, UBR1, UBR2, UBR3, UBR5, UBTD2, UBXN7, UCK1, UGDH,
UGGT1, UGGT2, UGP2, UGT2B15, UGT3A2, ULK1, ULK2, ULK3, UNC13A, UNC13D, UNC79, UNKL, UPB1, UQCRC1, URB1, URI1, UROC1, UROD, USF1, USF2, USH2A, USO1, USP1, USP15, USP16,
USP19, USP2-AS1, USP20, USP22, USP30, USP32, USP33, USP34, USP36, USP38, USP39, USP43, USP45, USP46, USP48, USP7, UTP11, UTRN, VAC14, VASH1, VAT1L, VAV1, VAV2, VAV3, VCAM1,
VILL, VLDLR, VMA12, VMA21, VPS11, VPS13C, VPS13D, VPS26C, VPS35, VPS35L, VPS41, VPS4A, VPS51, VPS53, VPS54, VPS72, VPS8, VPS9D1, VRK3, VSIG1, VSTM1, VSX1, VTN, VWA3B, VWA5A,
VWA8, WAC, WARS1, WASF1, WBP1L, WBP4, WDFY2, WDFY4, WDHD1, WDR12, WDR18, WDR33, WDR35, WDR41, WDR43, WDR45B, WDR48, WDR54, WDR59, WDR64, WDR76, WDR81, WDR82, WDR86, WDR90,
WDR97, WDSUB1, WIPF3, WIZ, WNK1, WNK2, WNK3, WNT5B, WNT9A, WTIP, WWC1, WWP1, WWP2, XAB2, XIAP, XIRP2, XIST, XKR8, XPO6, XPO7, XRCC3, XRCC4, XRCC6, XRN2, XYLB,
YAF2, YBX3, YEATS2, YIF1A, YIPF2, YIPF6, YJU2, YJU2B, YLPM1, YME1L1, YTHDC1, YTHDC2, YTHDF3, YWHAE, YWHAZ, ZBTB20, ZBTB40, ZBTB44, ZBTB47, ZC2HC1B, ZC3H13, ZC3H14, ZC3H18, ZC3H4, ZC3H6,
ZC3H7A, ZC3HAV1, ZC3HAV1L, ZCCHC14, ZCCHC17, ZCCHC8, ZCWPW1, ZDHHC18, ZDHHC20, ZDHHC21, ZDHHC3, ZDHHC6, ZER1, ZFAND4, ZFAT, ZFC3H1, ZFHX3, ZFHX4, ZFP28, ZFP37, ZFP57, ZFPM2, ZFR2, ZFYVE1, ZFYVE19,
ZFYVE28, ZGRF1, ZKSCAN2, ZMPSTE24, ZMYM2, ZMYM4, ZMYM5, ZMYND11, ZMYND15, ZNF10, ZNF106, ZNF107, ZNF12, ZNF142, ZNF148, ZNF18, ZNF211, ZNF263, ZNF268, ZNF274, ZNF276, ZNF280D, ZNF282, ZNF284, ZNF285,
ZNF300, ZNF318, ZNF322, ZNF324, ZNF331, ZNF335, ZNF362, ZNF384, ZNF385B, ZNF385C, ZNF385D, ZNF391, ZNF397, ZNF414, ZNF419, ZNF43, ZNF439, ZNF443, ZNF445, ZNF454, ZNF461, ZNF462, ZNF473, ZNF484, ZNF486,
ZNF492, ZNF506, ZNF507, ZNF510, ZNF512B, ZNF514, ZNF525, ZNF529, ZNF543, ZNF558, ZNF562, ZNF568, ZNF587, ZNF598, ZNF599, ZNF618, ZNF619, ZNF629, ZNF638, ZNF653, ZNF678, ZNF682, ZNF687, ZNF688, ZNF692,
ZNF706, ZNF709, ZNF738, ZNF749, ZNF75D, ZNF766, ZNF777, ZNF783, ZNF792, ZNF827, ZNF843, ZNF845, ZNF862, ZNF93, ZNHIT3, ZP3, ZPR1, ZSCAN10, ZSCAN12, ZSCAN29, ZSWIM6, ZSWIM7, ZUP1, ZWILCH, ZYX,
ZZEF1

Identifier: DOID:3275
Synonyms: thymomas
Parent terms: is a thymus cancer; is a Complex and Mixed Neoplasms
